GO term: mitochondrial polycistronic RNA processing
Species: Macaca mulatta
Database: Gene Ontology annotations
Description: The conversion of polycistronic RNA transcribed from a mitochondrial genome into mono- or bi-cistronic RNAs.
Identifier: GO:0140040
Parent terms: is a mitochondrial RNA processing
Aspect: biological process
Evidence codes: IEA electronic annotation

Genes annotated directly (1):
- FASTKD5 (FAST kinase domains 5): involved in, IEA
